microRNA set: Acsf3
Species: Mus musculus
Database: miEAA, miRTarBase mature

microRNAs (4):
- mmu-miR-466f-3p
- mmu-miR-467f
- mmu-miR-669c-3p
- mmu-miR-466q
